Relations of Homo sapiens CDKN1B in curated interaction databases, through Pathway Commons

CDKN1B interacts with ABCF3 (BioGRID) [PMID 35831314]; ABL1 (BioGRID/HPRD) [PMID 17254966]; AGO2 (BioGRID) [PMID 28624440]; AKT1 (IntAct/BioGRID/HPRD) [PMID 12042314, 12244301, 16780593, 25241761, 28919423]; APOD (IntAct/BioGRID) [PMID 34591612]; ARHGDIA (IntAct/BioGRID/HPRD) [PMID 16169070]; ARIH1 (IntAct/BioGRID) [PMID 24076655, 27565346]; ARL11 (BioGRID) [PMID 33961781]; ATF2 (BIND) [PMID 15546613]; AURKA (IntAct/DIP) [PMID 24358021]; BAG3 (BioGRID) [PMID 28624440]; BANP (IntAct) [PMID 25910212]; BCAP31 (BioGRID) [PMID 30338855]; BCL6 (BIND) [PMID 15531890]; BMI1 (IntAct/BioGRID) [PMID 34316702]; CAMK1 (BioGRID) [PMID 23707388]; CASP8 (HPRD) [PMID 11420686]; CCNA1 (BIND/IntAct/BioGRID/HPRD) [PMID 7478582, 10022926, 15583032, 16774918, 18692475, 25483085 and 4 more]; CCNA2 (BIND/IntAct/DIP/BioGRID/HPRD) [PMID 8684460, 9311993, 9632134, 9660939, 9716181, 9724724 and 19 more]; CCNB1 (IntAct/BioGRID/HPRD) [PMID 8756624, 25483085, 26496610, 31822694, 33961781, 34591612]; CCNB2 (IntAct/DIP/BioGRID) [PMID 24358021, 33961781, 34591612]; CCNB3 (BioGRID) [PMID 33961781]; CCND1 (BIND/IntAct/DIP/BioGRID/HPRD) [PMID 7478582, 8978686, 9106657, 9311993, 9632134, 11360184 and 17 more]; CCND2 (IntAct/BioGRID/HPRD) [PMID 10022865, 16189514, 25910212, 26186194, 28514442, 33961781]; CCND3 (IntAct/BioGRID/HPRD) [PMID 8978686, 9716181, 10342870, 10597239, 11360184, 14597415 and 7 more].
CDKN1B interacts with CCNE1 (BIND/IntAct/DIP/BioGRID/HPRD) [PMID 8756624, 8891332, 8978686, 9192873, 9218599, 9311993 and 22 more]; CCNE2 (IntAct/DIP/BioGRID/HPRD) [PMID 9840927, 9840943, 9858585, 24358021, 33961781, 34591612]; CCNO (BioGRID) [PMID 33961781]; CCP110 (DIP) [PMID 20596027]; CDC34 (BioGRID) [PMID 19123975, 22748924, 30113882]; CDK1 (IntAct/DIP/BioGRID) [PMID 18615582, 23602568, 24358021, 25483085, 26186194, 28514442 and 4 more]; CDK14 (BioGRID) [PMID 33961781]; CDK16 (IntAct/BioGRID) [PMID 33961781, 34591612]; CDK17 (BioGRID) [PMID 33961781]; CDK2 (BIND/IntAct/DIP/BioGRID/HPRD) [PMID 8684460, 8978686, 9192873, 9218599, 9311993, 9380407 and 60 more]; CDK3 (IntAct/BioGRID/HPRD) [PMID 9811456, 23602568, 26186194, 28514442, 33961781]; CDK4 (IntAct/DIP/BioGRID/HPRD) [PMID 8978686, 9106657, 9311993, 9464540, 9632134, 9658399 and 27 more]; CDK5 (IntAct/BioGRID/HPRD) [PMID 15890360, 23455922, 23543736, 23602568, 25483085, 25852190 and 5 more]; CDK6 (IntAct/BioGRID) [PMID 10022865, 11360184, 16782892, 18615582, 21439954, 25241761 and 3 more]; CDK7 (IntAct/BioGRID) [PMID 25483085, 28514442, 33961781]; CDKN1A (IntAct/DIP/BioGRID) [PMID 24358021, 25241761]; CELF1 (BioGRID) [PMID 26535026]; CHUK (IntAct) [PMID 23602409]; CKS1B (BIND/IntAct/BioGRID/HPRD) [PMID 12140288, 12813041, 16209941, 18805092, 19584057, 23910095 and 2 more]; CKS2 (IntAct/BioGRID) [PMID 28514442, 33961781]; CLPX (IntAct/BioGRID) [PMID 34591612]; COP1 (BioGRID) [PMID 26254224]; COPS5 (BIND/IntAct/BioGRID/HPRD) [PMID 12082530, 15480426, 15688030, 16951171, 17951406, 18202760 and 5 more]; COPS6 (BioGRID) [PMID 25945542]; CREBBP (BIND) [PMID 15616580].
CDKN1B interacts with CUL1 (IntAct/DIP/BioGRID) [PMID 10559916, 11961546, 16209941, 18805092, 22959436, 34237211 and 1 more]; CUL4A (BioGRID/HPRD) [PMID 16467204, 16537899, 19056892, 26613412, 35831314]; CYP21A2 (BIND) [PMID 9632134, 15469821]; DCAF4 (BioGRID) [PMID 30945288]; DCLRE1C (BioGRID) [PMID 22134138]; DDB1 (BioGRID) [PMID 21237244, 35831314]; DDX17 (IntAct/DIP) [PMID 24358021]; DHRS4 (BIND) [PMID 15469821, 15735731]; E2F1 (BIND) [PMID 11799066, 11799067]; E2F4 (BIND) [PMID 11799066, 11799067, 15525513, 15782160]; ELAVL1 (BioGRID) [PMID 19322201]; ELP3 (BIND) [PMID 15616580]; ETV6 (BioGRID) [PMID 28158851]; FBXO7 (BIND) [PMID 16096642]; FOXO3 (BIND) [PMID 15084260]; FOXP1 (BioGRID) [PMID 28158851]; GLMN (BioGRID) [PMID 35831314]; GNL3 (BioGRID) [PMID 27998760]; GRB2 (IntAct/DIP/BioGRID/HPRD) [PMID 11278754, 19523899]; H1-1 (BioGRID) [PMID 11940657]; H1-5 (BioGRID) [PMID 17671428]; H3-3A (BIND) [PMID 15616580]; H3-3B (BIND) [PMID 15616580]; H3-4 (BIND) [PMID 16025112]; H4C1 (BIND) [PMID 15616580].
CDKN1B interacts with H4C11 (BIND) [PMID 15616580]; H4C12 (BIND) [PMID 15616580]; H4C13 (BIND) [PMID 15616580]; H4C14 (BIND) [PMID 15616580]; H4C15 (BIND) [PMID 15616580]; H4C16 (BIND) [PMID 15616580]; H4C2 (BIND) [PMID 15616580]; H4C3 (BIND) [PMID 15616580]; H4C4 (BIND) [PMID 15616580]; H4C5 (BIND) [PMID 15616580]; H4C6 (BIND) [PMID 15616580]; H4C8 (BIND) [PMID 15616580]; H4C9 (BIND) [PMID 15616580]; HNF4A (BIND) [PMID 14988562]; HNRNPD (IntAct/DIP) [PMID 24358021]; HSPA8 (BioGRID) [PMID 10198213, 26775844]; IRF1 (IntAct/BioGRID) [PMID 21988832]; JAK2 (IntAct/BioGRID) [PMID 21423214]; JUN (BIND) [PMID 15546613]; KAT2B (BioGRID) [PMID 22547391]; KMT2A (BIND) [PMID 15960974]; KPNA1 (BioGRID) [PMID 15057270]; KPNA2 (BIND/IntAct) [PMID 15579463, 20551905]; KPNA3 (IntAct/HPRD) [PMID 15057270]; KPNA4 (BioGRID) [PMID 15057270].
CDKN1B interacts with KPNA5 (IntAct/HPRD) [PMID 15057270, 22770219]; KPNA6 (IntAct/BioGRID) [PMID 22770219]; LRCH4 (IntAct/BioGRID) [PMID 34591612]; LYN (IntAct/BioGRID/HPRD) [PMID 17254966]; MAPK10 (BioGRID) [PMID 12963725]; MAPK8 (BioGRID) [PMID 12963725]; MAPT (IntAct) [PMID 35063084]; MAX (BIND) [PMID 12808131]; MCM7 (IntAct/BioGRID/HPRD) [PMID 16289477]; MTUS2 (IntAct/BioGRID) [PMID 32296183]; MYC (BIND/BioGRID) [PMID 12808131, 12857727, 26701207]; NCOR1 (BIND) [PMID 15531890]; NCOR2 (BIND) [PMID 15531890]; NHERF1 (BioGRID) [PMID 35271311]; NONO (IntAct/DIP) [PMID 24358021]; NUP50 (BioGRID/HPRD) [PMID 10891500]; NUTF2 (IntAct) [PMID 15057270]; ORM2 (BioGRID) [PMID 33961781]; PAX5 (BioGRID) [PMID 28158851]; PBXIP1 (IntAct/BioGRID) [PMID 34591612]; PIM1 (IntAct) [PMID 18593906]; PIN1 (BioGRID) [PMID 19584057]; PIP (IntAct/BioGRID) [PMID 34591612]; PITX1 (BIND) [PMID 15960973]; POU5F1 (BioGRID) [PMID 31534970].
CDKN1B interacts with PPP1CA (HPRD) [PMID 17274640]; PPP1CB (HPRD) [PMID 17274640]; PPP1CC (HPRD) [PMID 17274640]; PRB2 (BioGRID) [PMID 10825149]; PRNP (IntAct/BioGRID) [PMID 29791485]; PSMB1 (BioGRID) [PMID 23725357]; PSMD2 (BioGRID) [PMID 29777785]; RAN (IntAct) [PMID 15057270]; RBL2 (BIND) [PMID 15525513]; RBX1 (IntAct/BioGRID) [PMID 16209941, 18805092, 35831314]; RCHY1 (BioGRID) [PMID 18006823, 21236467]; RHOA (IntAct/DIP/BioGRID) [PMID 19470470, 23333463]; RNF123 (BioGRID) [PMID 15531880, 15746103]; RNF4 (BioGRID) [PMID 35926659]; RNF6 (BioGRID) [PMID 35456636]; RPL27A (IntAct/BioGRID) [PMID 30021884]; RPS27A (DIP/HPRD) [PMID 15469821, 17050680]; RPS6KA1 (IntAct/DIP/BioGRID) [PMID 19470470]; SCML2 (IntAct/DIP) [PMID 24358021]; SDF4 (IntAct/BioGRID) [PMID 34591612]; SEPTIN9 (IntAct/DIP) [PMID 24358021]; SGK1 (BioGRID) [PMID 18570873]; SIAH1 (BioGRID) [PMID 29024247]; SIRT6 (BioGRID) [PMID 27794562]; SKP1 (IntAct/BioGRID) [PMID 10559916, 16209941, 23910095, 35831314].
CDKN1B interacts with SKP2 (BIND/IntAct/BioGRID/HPRD) [PMID 10559916, 11463388, 11565034, 12042314, 12140288, 12813041 and 29 more]; SMARCA4 (BIND) [PMID 15616580]; SMARCA5 (BIND) [PMID 15616580]; SP1 (BIND) [PMID 15550242]; SPDYA (IntAct/BioGRID/HPRD) [PMID 12972555, 15574121, 17671428, 32296183]; SPDYC (BioGRID) [PMID 15574121]; SPDYE1 (BioGRID) [PMID 15574121]; SRC (IntAct/BioGRID/HPRD) [PMID 17254967]; SREBF2 (IntAct) [PMID 15057270]; SSRP1 (BIND) [PMID 15616580]; STAT5A (BIND) [PMID 15735688]; STMN1 (BIND/IntAct/BioGRID/HPRD) [PMID 15652749]; SUPT5H (IntAct/BioGRID) [PMID 34591612]; TAF1 (BIND) [PMID 12808131]; TAGLN (BioGRID) [PMID 33961781]; THAP1 (IntAct) [PMID 25910212]; TNK2 (BioGRID) [PMID 35247157]; TP53 (BIND) [PMID 15735750, 15897882, 16009130]; TRAF2 (IntAct/BioGRID/HPRD) [PMID 16189514, 25241761, 25910212, 31515488]; TRIM21 (BioGRID) [PMID 16880511]; TRIM28 (BioGRID) [PMID 33589597]; TSC1 (BioGRID) [PMID 15355997]; TSC2 (BioGRID/HPRD) [PMID 15355997, 17470459]; TXNIP (BioGRID) [PMID 18202760]; UBA1 (IntAct) [PMID 18805092].
CDKN1B interacts with UBA52 (DIP/HPRD) [PMID 15469821, 17050680]; UBAC1 (BioGRID) [PMID 15531880]; UBB (BIND/DIP/HPRD) [PMID 15469821, 17050680]; UBC (IntAct/DIP/BioGRID/HPRD) [PMID 15469821, 17050680, 25411243]; UBE2B (BioGRID) [PMID 19123975]; UBE2D2 (IntAct/BioGRID) [PMID 18805092, 19123975]; UBE2I (BioGRID) [PMID 26450989]; UBE2L3 (BioGRID) [PMID 30113882]; UBE2S (BioGRID) [PMID 33589597]; UBE3A (BioGRID) [PMID 19591933]; UCHL1 (IntAct/BioGRID/HPRD) [PMID 12082530]; USP3 (IntAct/DIP) [PMID 24358021]; USP48 (BioGRID) [PMID 36607699]; VCP (BioGRID) [PMID 23383273]; VHL (BioGRID) [PMID 28425505]; WWP2 (BioGRID) [PMID 31430374]; XPO1 (BIND/BioGRID/HPRD) [PMID 11889117, 12529437, 19139918, 27175940]; YES1 (IntAct/HPRD) [PMID 17254967]; YKT6 (BioGRID) [PMID 33961781]; YWHAB (IntAct/BioGRID/HPRD) [PMID 15057270]; YWHAE (IntAct/BioGRID/HPRD) [PMID 12042314, 15057270]; YWHAG (IntAct/HPRD) [PMID 15057270]; YWHAH (HPRD) [PMID 12042314]; YWHAQ (IntAct/BioGRID/HPRD) [PMID 12042314, 17470459, 18281517]; YWHAZ (BioGRID) [PMID 15057270].
CDKN1B interacts with ZNF521 (BioGRID) [PMID 28158851].
CDKN1B is in a complex with CCNE1 (CORUM) [PMID 17409098]; CDK2 (CORUM) [PMID 17409098]; CKS1B (CORUM) [PMID 17409098]; CUL1 (CORUM) [PMID 17409098]; RBX1 (CORUM) [PMID 17409098]; SKP1 (CORUM) [PMID 17409098]; SKP2 (CORUM) [PMID 17409098].